Set: PMC3930576-pgen.1004173.s004.xls-3 CNS Down 3 CANCER Up-74 Genes
Species: Homo sapiens
Database: Enrichr library Rummagene signatures
Study: PMC3930576
Set type: gene sets mined from supplementary tables of open-access papers
Resource: https://rummagene.com/

Labelled up (68):
- ACLY (ATP citrate lyase)
- API5 (apoptosis inhibitor 5)
- APOO (apolipoprotein O)
- ARL1 (ARF like GTPase 1)
- ATP6V1C1 (ATPase H+ transporting V1 subunit C1)
- BPNT2 (3'(2'), 5'-bisphosphate nucleotidase 2)
- BRCC3 (BRCA1/BRCA2-containing complex subunit 3)
- CCNB1 (cyclin B1)
- CDC123 (cell division cycle 123)
- CGREF1 (cell growth regulator with EF-hand domain 1)
- DNM1L (dynamin 1L)
- EEF1E1 (eukaryotic translation elongation factor 1 epsilon 1)
- FARSA (phenylalanyl-tRNA synthetase subunit alpha)
- FEN1 (flap structure-specific endonuclease 1)
- FIBP (FGF1 intracellular binding protein)
- GCFC2 (GC-rich sequence DNA-binding factor 2)
- GGCT (gamma-glutamylcyclotransferase)
- GMDS (GDP-mannose 4,6-dehydratase)
- GUF1 (GTP binding elongation factor GUF1)
- HSPA13 (heat shock protein family A (Hsp70) member 13)
- IARS1 (isoleucyl-tRNA synthetase 1)
- IARS2 (isoleucyl-tRNA synthetase 2, mitochondrial)
- KPNA1 (karyopherin subunit alpha 1)
- LSM4 (LSM4 homolog, U6 small nuclear RNA and mRNA degradation associated)
- MECR (mitochondrial trans-2-enoyl-CoA reductase)
- MRPL12 (mitochondrial ribosomal protein L12)
- MRPL15 (mitochondrial ribosomal protein L15)
- MRPL4 (mitochondrial ribosomal protein L4)
- MRPL42 (mitochondrial ribosomal protein L42)
- MRPS33 (mitochondrial ribosomal protein S33)
- MRPS7 (mitochondrial ribosomal protein S7)
- NIT2 (nitrilase family member 2)
- NMD3 (NMD3 ribosome export adaptor)
- NME1-NME2 (NME1-NME2 readthrough)
- NME2 (NME/NM23 nucleoside diphosphate kinase 2)
- NME2P1 (NME2 pseudogene 1)
- NUDT21 (nudix hydrolase 21)
- NUP93 (nucleoporin 93)
- OAZ2 (ornithine decarboxylase antizyme 2)
- PEDS1 (plasmanylethanolamine desaturase 1)
- PEDS1-UBE2V1 (PEDS1-UBE2V1 readthrough)
- PHF14 (PHD finger protein 14)
- PRPS1 (phosphoribosyl pyrophosphate synthetase 1)
- PSMD8 (proteasome 26S subunit, non-ATPase 8)
- RANBP9 (RAN binding protein 9)
- RFC3 (replication factor C subunit 3)
- RPRD1A (regulation of nuclear pre-mRNA domain containing 1A)
- SLC35B1 (solute carrier family 35 member B1)
- SMS (spermine synthase)
- SMYD3 (SET and MYND domain containing 3)
- SRD5A1 (steroid 5 alpha-reductase 1)
- SRSF2 (serine and arginine rich splicing factor 2)
- TBCE (tubulin folding cofactor E)
- TFB2M (transcription factor B2, mitochondrial)
- TFCP2 (transcription factor CP2)
- TIMM23 (translocase of inner mitochondrial membrane 23)
- TIMM23B (translocase of inner mitochondrial membrane 23 homolog B)
- TMED3 (transmembrane p24 trafficking protein 3)
- TMEM177 (transmembrane protein 177)
- TOMM70 (translocase of outer mitochondrial membrane 70)
- TSN (translin)
- TTPAL (alpha tocopherol transfer protein like)
- TUBGCP5 (tubulin gamma complex component 5)
- UBA5 (ubiquitin like modifier activating enzyme 5)
- UCHL5 (ubiquitin C-terminal hydrolase L5)
- VDAC1 (voltage dependent anion channel 1)
- YKT6 (YKT6 vesicular SNARE protein)
- ZWINT (ZW10 interacting kinetochore protein)
